Organism: Mus musculus
Source: miEAA, miRWalk GO mature

microRNAs (5):
mmu-miR-136-5p, mmu-miR-149-5p, mmu-miR-15a-5p, mmu-miR-17-5p, mmu-miR-30e-5p

microRNA set: GO0061088 regulation of sequestering of zinc ion
